common atrial chamber right part cardiac muscle
Mus musculus, Alliance of Genome Resources curated wild-type expression

Identifier: EMAPA:16823
Parent terms: part of common atrial chamber cardiac muscle; part of common atrial chamber right part
Aspect: anatomical structure

Genes expressed here (4):
- Armh4 (armadillo-like helical domain containing 4): (TS17, RNA in situ) PMID:31655130
- Cybb (cytochrome b-245, beta polypeptide): (TS17, immunohistochemistry) PMID:32655758
- Nkx2-5 (NK2 homeobox 5): (TS17, RNA in situ) PMID:19166829
- Smpx (small muscle protein, X-linked): (TS17, RNA in situ) PMID:10882515
